Organism: Homo sapiens
Source: Enrichr library MAGMA Drugs and Diseases
Set type: genes mapped to variants associated with a trait
Resource: https://github.com/nybell/drugsets/tree/main/DATA/GENESETS

Genes (9):
ATAD5, CALM1, HRH1, EHMT2, CACNA1H, CACNA1A, CACNA1I, GMNN, CACNA1G

Gene list: Flunarizine
